# regulation of lymphocyte differentiation

Organism: Homo sapiens
Source: Harmonizome dataset GO Biological Process Annotations 2023
Set type: biological process
Association: gene-biological process associations from curated gene annotations
Measurement: association by literature curation

Any process that modulates the frequency, rate or extent of lymphocyte differentiation. (Gene Ontology, GO_0045619)

Genes (20):
CRTAM PRKDC ZNF683 FCRL3 SPINK5 SLAMF8 TLR9 IKZF3 TBX21 CD2 XRCC6 ABL1 PRDM1 ZFP36L2 METTL3 CCR2 PRELID1 ZFP36L1 NCKAP1L IL4I1

Link: http://amigo.geneontology.org/amigo/term/GO_0045619
